microRNA set: mitochondrial coenzyme A transmembrane transport (GO:1990559)
Species: Mus musculus
Database: miEAA, GO Annotations indirect mature

microRNAs (5):
mmu-miR-140-5p mmu-miR-3062-5p mmu-miR-669h-3p mmu-miR-669k-3p mmu-miR-697
